# PMC2874322__F5

Organism: Homo sapiens
Source: Harmonizome dataset PFOCR Pathway Figure Associations 2024
Set type: pathway
Association: protein-pathway associations extracted from figures in published literature
Measurement: association by literature curation

An Update on the Genetics of Atopic Dermatitis: Scratching the Surface in 2009 (Pathway Figure Optical Character Recognition, )

Genes (25):
TSLP, S100A9, SPRR3, KLK7, SPRR2F, SPRR1B, SPRR2G, CLDN1, CD14, SPRR2E, S100A14, SPRR1A, KLK5, DEFB1, S100A11, FLG, IRF2, S100A8, SPRR2A, S100A16, LORICRIN, IVL, SPRR2B, NOD1, NOD2

Study: PMC2874322
Link: https://pfocr.wikipathways.org/figures/PMC2874322__F5.html
